Organism: Mus musculus
Source: miEAA, GO Annotations indirect mature

microRNAs (56):
mmu-miR-1195 mmu-miR-129-1-3p mmu-miR-129-2-3p mmu-miR-129-5p mmu-miR-136-5p mmu-miR-139-5p mmu-miR-151-3p mmu-miR-15a-5p mmu-miR-15b-5p mmu-miR-16-5p mmu-miR-181a-5p mmu-miR-1843b-5p mmu-miR-1907 mmu-miR-195a-5p mmu-miR-212-5p mmu-miR-223-3p mmu-miR-24-3p mmu-miR-291a-3p mmu-miR-294-3p mmu-miR-295-3p mmu-miR-298-5p mmu-miR-302a-3p mmu-miR-302b-3p mmu-miR-302d-3p mmu-miR-3058-5p
mmu-miR-3060-3p mmu-miR-3073a-5p mmu-miR-3079-3p mmu-miR-3082-5p mmu-miR-3087-3p mmu-miR-3089-5p mmu-miR-3102-3p mmu-miR-3105-5p mmu-miR-322-5p mmu-miR-329-3p mmu-miR-343 mmu-miR-3470b mmu-miR-34b-5p mmu-miR-362-3p mmu-miR-377-3p mmu-miR-3969 mmu-miR-3971 mmu-miR-411-5p mmu-miR-425-5p mmu-miR-432 mmu-miR-497a-5p mmu-miR-503-5p mmu-miR-5120 mmu-miR-5133 mmu-miR-541-5p
mmu-miR-665-3p mmu-miR-668-3p mmu-miR-706 mmu-miR-709 mmu-miR-759 mmu-miR-804

microRNA set: positive regulation of mRNA splicing, via spliceosome (GO:0048026)
